Organism: Caenorhabditis elegans
Source: Gene Ontology annotations
Aspect: cellular component
Evidence codes: IBA biological aspect of ancestor; IPI physical interaction

Genes annotated directly (4):
- daf-37 (G-protein coupled receptor daf-37): part of, IPI PMID:22665789
- daf-38 (G-protein coupled receptor daf-38): part of, IPI PMID:22665789
- gbb-1 (G-protein coupled receptors family 3 profile domain-containing protein;Gamma-aminobutyric acid type B receptor subunit 1): part of, IBA
- gbb-2 (Gamma-aminobutyric acid type B receptor subunit 2): part of, IBA

GO term: G protein-coupled receptor heterodimeric complex
A protein complex that contains two G protein-coupled receptors (GPCRs) of different subtypes. Formation of a GPCR heterodimer may alter the functional property of the GPCR.
Identifier: GO:0038039
Synonyms: G-protein coupled receptor heterodimer; G-protein coupled receptor heterodimeric complex; GPCR heterodimer
Parent terms: is a G protein-coupled receptor dimeric complex
